Organism: Aspergillus nidulans FGSC A4
Source: Gene Ontology annotations
Aspect: molecular function
Evidence codes: IBA biological aspect of ancestor

Genes annotated directly (2):
- ANIA_03116 (transcription factor TFIIIB subunit BRF1): enables, IBA
- ANIA_06575 (transcription factor TFIIIB subunit BDP1): enables, IBA

GO term: RNA polymerase III type 3 promoter sequence-specific DNA binding
Binding to a sequence of DNA that is a part of a type 3 promoter that controls transcription by RNA polymerase III (Pol III). A type 3 Pol III promoter is composed of elements upstream of the transcription start site, including a TATA box. The human U6 snRNA gene has a type 3 promoter. Type 3 Pol III promoters have not been observed in S. cerevisiae.
Identifier: GO:0001006
Parent terms: is a RNA polymerase III cis-regulatory region sequence-specific DNA binding
